Disease: thyroid hormone resistance syndrome
Species: Homo sapiens
Database: Alliance of Genome Resources disease annotations
Description: An inherited autosomal recessive trait, characterized by peripheral resistance to THYROID HORMONES and the resulting elevation in serum levels of THYROXINE and TRIIODOTHYRONINE. This syndrome is caused by mutations of gene THRB encoding the THYROID HORMONE RECEPTORS BETA in target cells. HYPOTHYROIDISM in these patients is partly overcome by the increased thyroid hormone levels.
Identifier: DOID:11633
Synonyms: generalized resistance to thyroid hormone; generalized thyroid hormone resistance; GRTH; GTHR; Refetoff DeWind DeGroot syndrome; Refetoff syndrome
Parent terms: is a hypothyroidism; is a syndrome; is a hyperthyroxinemia
Evidence codes: IAGP association of genotype and phenotype; IEA electronic annotation

Associated genes (3):
- THRA (thyroid hormone receptor alpha): implicated via orthology, IEA based on Thra (Mmu)
- THRB (thyroid hormone receptor beta): implicated, IAGP; IAGP PMID:15913586 | implicated via orthology, IEA based on Thrb (Mmu), thrb (Dre)
- NCOA1 (nuclear receptor coactivator 1): implicated via orthology, IEA based on Ncoa1 (Mmu)
